Phenotype: Protruding ear
Species: Homo sapiens
Database: Human Phenotype Ontology gene annotations
Description: Angle formed by the plane of the ear and the mastoid bone greater than the 97th centile for age (objective); or, outer edge of the helix more than 2 cm from the mastoid at the point of maximum distance (objective).
Identifier: HP:0000411
Synonyms: Otapostasis; Prominent ear; Prominent ears
Parent terms: is a Abnormal pinna morphology

Genes with this phenotype in their diseases (226):
- TUBGCP6: Autosomal recessive chorioretinopathy-microcephaly syndrome (ORPHA:2518, frequent)
- UPF3B: Lujan-Fryns syndrome (ORPHA:776, occasional)
- FGFR1: Osteoglosphonic dysplasia (ORPHA:2645, frequent)
- TP63: Limb-mammary syndrome (ORPHA:69085, very rare)
- CAMTA1: cerebellar dysfunction with variable cognitive and behavioral abnormalities (OMIM:614756)
- SLC1A4: Spastic tetraplegia-thin corpus callosum-progressive postnatal microcephaly syndrome (ORPHA:447997, occasional)
- ALDH18A1: Autosomal dominant cutis laxa (ORPHA:90348, occasional); cutis laxa, autosomal dominant 3 (OMIM:616603, 8/8)
- TNNT3: Sheldon-Hall syndrome (ORPHA:1147, frequent)
- SKI: Shprintzen-Goldberg syndrome (ORPHA:2462, occasional)
- TP53RK: Galloway-Mowat syndrome 4 (OMIM:617730, 1/4)
- TARS1 (threonyl-tRNA synthetase 1): Trichothiodystrophy (ORPHA:33364, occasional)
- HUWE1 (HECT, UBA and WWE domain containing E3 ubiquitin protein ligase 1): intellectual developmental disorder, X-linked, syndromic, Turner type (OMIM:309590)
- CLIP2: Williams syndrome (ORPHA:904, very frequent)
- LGI4: arthrogryposis multiplex congenita 1, neurogenic, with myelin defect (OMIM:617468, 1/1)
- H19 (H19 imprinted maternally expressed transcript): Silver-Russell syndrome due to an imprinting defect of 11p15 (ORPHA:231140, frequent)
- INSR: Donohue syndrome (ORPHA:508, occasional)
- DLX4: orofacial cleft 15 (OMIM:616788, 1/2)
- PTPN11 (protein tyrosine phosphatase non-receptor type 11): LEOPARD syndrome 1 (OMIM:151100)
- PIK3CD: Combined immunodeficiency with facio-oculo-skeletal anomalies (ORPHA:221139, frequent)
- EIF4H: Williams syndrome (ORPHA:904, very frequent)
- PIEZO2: arthrogryposis- oculomotor limitation-electroretinal anomalies syndrome (OMIM:108145)
- MYH3: Sheldon-Hall syndrome (ORPHA:1147, frequent)
- POMT1: Walker-Warburg syndrome (ORPHA:899, occasional)
- RNU5B-1: neurodevelopmental disorder with seizures and joint laxity (OMIM:621302, 1/1)
- DOCK6 (dedicator of cytokinesis 6): Adams-Oliver syndrome 2 (OMIM:614219, occasional)
- B4GAT1: Walker-Warburg syndrome (ORPHA:899, occasional)
- TAF1: X-linked intellectual disability-global development delay-facial dysmorphism-sacral caudal remnant syndrome (ORPHA:480907, very frequent); intellectual developmental disorder, X-linked, syndromic 33 (OMIM:300966, 11/12)
- PRUNE1: neurodevelopmental disorder with microcephaly, hypotonia, and variable brain anomalies (OMIM:617481)
- BMP4: microphthalmia with brain and digit anomalies (OMIM:607932)
- GTF2E2: Trichothiodystrophy (ORPHA:33364, occasional)
- KIF11: Microcephaly-chorioretinopathy-lymphedema syndrome (ORPHA:2526, occasional); microcephaly with or without chorioretinopathy, lymphedema, or impaired intellectual development (OMIM:152950)
- DHX37: neurodevelopmental disorder with brain anomalies and with or without vertebral or cardiac anomalies (OMIM:618731, 1/5)
- FMR1: Fragile X syndrome (ORPHA:908, frequent)
- CHRNA7: 15q13.3 microdeletion syndrome (ORPHA:199318, occasional)
- CUL7: 3M syndrome (ORPHA:2616, frequent)
- FKRP: Walker-Warburg syndrome (ORPHA:899, occasional)
- HEATR3 (HEAT repeat containing 3): Diamond-Blackfan anemia 21 (OMIM:620072, 2/6)
- RNU4-2: neurodevelopmental disorder with hypotonia, brain anomalies, distinctive facies, and absent language (OMIM:620851, 1/50)
- FIBP: tall stature-intellectual disability-renal anomalies syndrome (OMIM:617107, 1/1); Tall stature-intellectual disability-renal anomalies syndrome (ORPHA:500095, occasional)
- RPS6KA3: Coffin-Lowry syndrome (OMIM:303600, 1/1); Coffin-Lowry syndrome (ORPHA:192, frequent)
- RPL10: X-linked intellectual disability-cerebellar hypoplasia-spondylo-epiphyseal dysplasia syndrome (ORPHA:459070, occasional); intellectual developmental disorder, X-linked, syndromic 35 (OMIM:300998, 4/9); X-linked microcephaly-growth retardation-prognathism-cryptorchidism syndrome (ORPHA:435938, frequent)
- CLTC: intellectual developmental disorder, autosomal dominant 56 (OMIM:617854)
- ZDHHC9: intellectual developmental disorder, X-linked, syndromic, Raymond type (OMIM:300799); Lujan-Fryns syndrome (ORPHA:776, occasional)
- FIG4: Yunis-Varon syndrome (OMIM:216340, 1/2)
- CLCF1: cold-induced sweating syndrome 2 (OMIM:610313, 1/1)
- BIN1: Autosomal recessive centronuclear myopathy (ORPHA:169186, occasional)
- B3GLCT (beta 3-glucosyltransferase): Peters plus syndrome (OMIM:261540)
- PQBP1: X-linked intellectual disability, Golabi-Ito-Hall type (ORPHA:93947, very frequent); Renpenning syndrome (OMIM:309500)
- AP1S2: X-linked intellectual disability-hypotonia-facial dysmorphism-aggressive behavior syndrome (ORPHA:85329, very frequent)
- ANKRD11: KBG syndrome (OMIM:148050, 6/7); 16q24.3 microdeletion syndrome (ORPHA:261250, very frequent)
- NSRP1: neurodevelopmental disorder with spasticity, seizures, and brain abnormalities (OMIM:620001, 2/6)
- TMEM270: Williams syndrome (ORPHA:904, very frequent)
- EDEM3: congenital disorder of glycosylation, type 2v (OMIM:619493, 2/12)
- MARK2 (microtubule affinity regulating kinase 2): autosomal dominant intellectual developmental disorder 76 (OMIM:621285, 1/13)
- TTN: Autosomal recessive centronuclear myopathy (ORPHA:169186, occasional)
- NEK1: Orofaciodigital syndrome type 2 (ORPHA:2751, occasional)
- TXNL4A: choanal atresia-hearing loss-cardiac defects-craniofacial dysmorphism syndrome (OMIM:608572, 10/14)
- COL4A1: Walker-Warburg syndrome (ORPHA:899, occasional)
- EXT1: Trichorhinophalangeal syndrome type 2 (ORPHA:502, very frequent)
- BUD23: Williams syndrome (ORPHA:904, very frequent)
- NSD2: Rauch-Steindl syndrome (OMIM:619695, 2/2)
- PLK4: Autosomal recessive chorioretinopathy-microcephaly syndrome (ORPHA:2518, frequent)
- DBR1: Trichothiodystrophy (ORPHA:33364, occasional)
- METTL27: Williams syndrome (ORPHA:904, very frequent)
- CCDC32: cardiofacioneurodevelopmental syndrome (OMIM:619123, 2/2)
- CHST14: Musculocontractural Ehlers-Danlos syndrome (ORPHA:2953, very frequent); Ehlers-Danlos syndrome, musculocontractural type 1 (OMIM:601776)
- SHANK3: Phelan-McDermid syndrome (OMIM:606232)
- VPS37D: Williams syndrome (ORPHA:904, very frequent)
- FKBP6: Williams syndrome (ORPHA:904, very frequent)
- INTS1: neurodevelopmental disorder with cataracts, poor growth, and dysmorphic facies (OMIM:618571, 2/5)
- FLNA: FG Syndrome 2 (OMIM:300321)
- CCDC8: 3M syndrome (ORPHA:2616, frequent); 3M syndrome 3 (OMIM:614205, 3/6)
- DAG1: Walker-Warburg syndrome (ORPHA:899, occasional)
- LMNB1: Autosomal dominant primary microcephaly (ORPHA:2514, occasional)
- MYMX: Carey-Fineman-Ziter syndrome 2 (OMIM:619941, 2/2)
- POMGNT1: Walker-Warburg syndrome (ORPHA:899, occasional)
- WDR19: cranioectodermal dysplasia 4 (OMIM:614378, 1/2)
- NHS: Nance-Horan syndrome (ORPHA:627, frequent)
- PPP1R12A: genitourinary and/or brain malformation syndrome (OMIM:618820, 1/12)
- CAMK2G (calcium/calmodulin dependent protein kinase II gamma): intellectual developmental disorder 59 (OMIM:618522)
- RFX7: intellectual developmental disorder, autosomal dominant 71, with behavioral abnormalities (OMIM:620330, 1/14)
- RYR1: Autosomal recessive centronuclear myopathy (ORPHA:169186, occasional)
- PYCR1: autosomal recessive cutis laxa type 2B (OMIM:612940, 3/3)
- EIF4A3: Richieri Costa-Pereira syndrome (OMIM:268305)
- NCF1 (neutrophil cytosolic factor 1): Williams syndrome (ORPHA:904, very frequent)
- COL2A1: Spondylometaphyseal dysplasia, 'corner fracture' type (ORPHA:93315, occasional)
- EBF3: Distal deletion 10q syndrome (ORPHA:96148, very rare)
- BICRA: Coffin-Siris syndrome 12 (OMIM:619325, 2/12)
- SFRP4: Pyle disease (ORPHA:3005, frequent)
- MAB21L1: cerebellar, ocular, craniofacial, and genital syndrome (OMIM:618479)
- TRPS1: trichorhinophalangeal syndrome type I (OMIM:190350, 2/2); trichorhinophalangeal syndrome, type III (OMIM:190351); Trichorhinophalangeal syndrome type 1 (ORPHA:77258, very frequent); 1 more
- RXYLT1: Walker-Warburg syndrome (ORPHA:899, occasional)
- NAA80: auroneurodental syndrome (OMIM:620830, 2/2)
- IGF2: Silver-Russell syndrome due to an imprinting defect of 11p15 (ORPHA:231140, frequent)
- WNT7A: Phocomelia, Schinzel type (ORPHA:2879, occasional)
- POMT2 (protein O-mannosyltransferase 2): Walker-Warburg syndrome (ORPHA:899, occasional)
- ZNF407: short stature, impaired intellectual development, microcephaly, hypotonia, and ocular anomalies (OMIM:619557, 2/2)
- SIN3A: chromosome 15q24 deletion syndrome (OMIM:613406, 3/11)
- MED12: Lujan-Fryns syndrome (ORPHA:776, occasional)
- RNF113A: Trichothiodystrophy (ORPHA:33364, occasional)
- ELN (elastin): Williams syndrome (ORPHA:904, very frequent); Autosomal dominant cutis laxa (ORPHA:90348, occasional)
- SRCAP (Snf2 related CREBBP activator protein): developmental delay, hypotonia, musculoskeletal defects, and behavioral abnormalities (OMIM:619595)
- GTF2IRD2: Williams syndrome (ORPHA:904, very frequent)
- UBA2: ACCES syndrome (OMIM:619959, 1/1)
- FBLN5: Autosomal dominant cutis laxa (ORPHA:90348, occasional)
- KDM5C: intellectual developmental disorder, X-linked, syndromic, Claes-Jensen type (OMIM:300534, 3/6); KDM5C-related syndromic X-linked intellectual disability (ORPHA:85279, occasional)
- TBX22: Abruzzo-Erickson syndrome (OMIM:302905)
- FBXO11: intellectual developmental disorder with dysmorphic facies and behavioral abnormalities (OMIM:618089, 1/20)
- NECTIN1: Cleft lip/palate-ectodermal dysplasia syndrome (ORPHA:3253, frequent); cleft lip/palate-ectodermal dysplasia syndrome (OMIM:225060, 1/1)
- B3GALNT2: Walker-Warburg syndrome (ORPHA:899, occasional)
- SPOP: Nabais Sa-de Vries Syndrome, Type 2 (OMIM:618829, 1/5)
- REL: 2p15p16.1 microdeletion syndrome (ORPHA:261349, frequent)
- NR2F1: Optic atrophy-intellectual disability syndrome (ORPHA:401777, occasional); Bosch-Boonstra-Schaaf optic atrophy syndrome (OMIM:615722, 2/6)
- FRMD4A: severe intellectual disability-corpus callosum agenesis-facial dysmorphism-cerebellar ataxia syndrome (OMIM:616819)
- DCAF17: Woodhouse-Sakati syndrome (ORPHA:3464, very frequent); Woodhouse-Sakati syndrome (OMIM:241080, occasional)
- COL6A1: Ullrich congenital muscular dystrophy 1A (OMIM:254090)
- BAZ1B: Williams syndrome (ORPHA:904, very frequent)
- MEGF8: MEGF8-related Carpenter syndrome (OMIM:614976, 1/5)
- FAM20C: lethal osteosclerotic bone dysplasia (OMIM:259775, occasional)
- LARGE1: Walker-Warburg syndrome (ORPHA:899, occasional)
- TRMT1: intellectual developmental disorder, autosomal recessive 68 (OMIM:618302, 2/5)
- AMOTL1 (angiomotin like 1): craniofaciocardiohepatic syndrome (OMIM:621192, 1/1)
- GJA5: chromosome 1q21.1 deletion syndrome (OMIM:612474, 1/21)
- CLCNKA: Bartter syndrome type 4 (ORPHA:89938, very rare)
- MAU2: Cornelia de Lange syndrome 7 (OMIM:621570, 1/18)
- AHDC1: AHDC1-related intellectual disability-obstructive sleep apnea-mild dysmorphism syndrome (ORPHA:412069, occasional); AHDC1-related intellectual disability - obstructive sleep apnea - mild dysmorphism syndrome (OMIM:615829, 5/22)
- OCRL: Oculocerebrorenal syndrome of Lowe (ORPHA:534, frequent)
- FOXG1: FOXG1 disorder (OMIM:613454); FOXG1 syndrome due to 14q12 microdeletion (ORPHA:261144, very frequent)
- WBP4 (WW domain binding protein 4): NEURODEVELOPMENTAL DISORDER WITH HYPOTONIA, FEEDING DIFFICULTIES, FACIAL DYSMORPHISM, AND BRAIN ABNORMALITIES (OMIM:620852, 4/9)
- FBN1: Shprintzen-Goldberg syndrome (ORPHA:2462, occasional)
- KNSTRN: Combined immunodeficiency with facio-oculo-skeletal anomalies (ORPHA:221139, frequent)
- NAA10: Ogden syndrome (OMIM:300855, 1/8)
- AARS1: Trichothiodystrophy (ORPHA:33364, occasional); trichothiodystrophy 8, nonphotosensitive (OMIM:619691, 1/2)
- TBX4: 17q23.1q23.2 microdeletion syndrome (ORPHA:261279, occasional)
- TASP1: Suleiman-El-Hattab syndrome (OMIM:618950, 4/4)
- DYRK1A: Intellectual disability syndrome due to a DYRK1A point mutation (ORPHA:464311, occasional); DYRK1A-related intellectual disability syndrome due to 21q22.13q22.2 microdeletion (ORPHA:268261, occasional)
- ARX: corpus callosum agenesis-abnormal genitalia syndrome (OMIM:300004); Corpus callosum agenesis-abnormal genitalia syndrome (ORPHA:2508, frequent)
- ERCC3: Trichothiodystrophy (ORPHA:33364, occasional)
- FBXL4: mitochondrial DNA depletion syndrome 13 (OMIM:615471)
- DNAJC30: Williams syndrome (ORPHA:904, very frequent)
- HNRNPK: Neurodevelopmental disorder-craniofacial dysmorphism-cardiac defect-skeletal anomalies syndrome due to a point mutation (ORPHA:453504, occasional); Neurodevelopmental disorder-craniofacial dysmorphism-cardiac defect-skeletal anomalies syndrome due to 9q21.3 microdeletion (ORPHA:352665, occasional)
- CREBBP: Menke-Hennekam syndrome 1 (OMIM:618332, 13/24)
- ANTXR1: GAPO syndrome (OMIM:230740)
- TNNI2: Sheldon-Hall syndrome (ORPHA:1147, frequent)
- PYCR2: PYCR2-related microcephaly-progressive leukoencephalopathy (ORPHA:481152, frequent)
- GTF2IRD1: Williams syndrome (ORPHA:904, very frequent)
- NALCN: Sheldon-Hall syndrome (ORPHA:1147, frequent)
- BCL11A: 2p15p16.1 microdeletion syndrome (ORPHA:261349, frequent)
- GTF2I: Williams syndrome (ORPHA:904, very frequent)
- PACS1: Schuurs-Hoeijmakers syndrome (ORPHA:329224, frequent)
- NKAP: intellectual developmental disorder, X-linked, syndromic, Hackmann-Di Donato type (OMIM:301039, 8/10)
- JARID2: developmental delay with variable intellectual disability and dysmorphic facies (OMIM:620098, 1/16)
- CEP295: Seckel syndrome 11 (OMIM:620767, 4/4)
- POMK (protein O-mannose kinase): Walker-Warburg syndrome (ORPHA:899, occasional)
- SPTBN1: developmental delay, impaired speech, and behavioral abnormalities (OMIM:619475, 1/29)
- SLC4A10: neurodevelopmental disorder with hypotonia and characteristic brain abnormalities (OMIM:620746, 1/11)
- TET3 (tet methylcytosine dioxygenase 3): Beck-Fahrner syndrome (OMIM:618798, 4/8)
- CARS1: Trichothiodystrophy (ORPHA:33364, occasional)
- ERCC2: Trichothiodystrophy (ORPHA:33364, occasional); trichothiodystrophy 1, photosensitive (OMIM:601675, occasional)
- XPO1: 2p15p16.1 microdeletion syndrome (ORPHA:261349, frequent)
- GTF2H5: Trichothiodystrophy (ORPHA:33364, occasional)
- MBTPS2: BRESEK syndrome (ORPHA:85284, very frequent)
- SMC5: Atelis syndrome 2 (OMIM:620185, 1/4)
- PI4K2A (phosphatidylinositol 4-kinase type 2 alpha): neurodevelopmental disorder with hyperkinetic movements, seizures, and structural brain abnormalities (OMIM:620732, 2/4)
- SPEG: Autosomal recessive centronuclear myopathy (ORPHA:169186, occasional)
- CLCNKB: Bartter syndrome type 4 (ORPHA:89938, very rare)
- NDST1: intellectual developmental disorder, autosomal recessive 46 (OMIM:616116, 1/8)
- APC: Cenani-Lenz syndrome (ORPHA:3258, occasional)
- GJA1: Erythrokeratodermia variabilis (ORPHA:317, occasional)
- MPLKIP: Trichothiodystrophy (ORPHA:33364, occasional)
- FKTN: Walker-Warburg syndrome (ORPHA:899, occasional)
- IFT56: biliary, renal, neurologic, and skeletal syndrome (OMIM:619534, 1/6)
- RFC2: Williams syndrome (ORPHA:904, very frequent)
- DSE: Musculocontractural Ehlers-Danlos syndrome (ORPHA:2953, very frequent); Ehlers-Danlos syndrome, musculocontractural type 2 (OMIM:615539, 1/1)
- POU3F3: snijders blok-fisher syndrome (OMIM:618604, 7/19)
- GJB3: Erythrokeratodermia variabilis (ORPHA:317, occasional)
- PGM2L1: neurodevelopmental disorder with hypotonia, dysmorphic facies, and skin abnormalities (OMIM:620191, 2/4)
- BMP1: osteogenesis imperfecta type 13 (OMIM:614856, 1/2)
- ADNP: Helsmoortel-Van der Aa syndrome (ORPHA:404448, occasional)
- BSND: Bartter syndrome type 4 (ORPHA:89938, very rare)
- KCTD1: scalp-ear-nipple syndrome (OMIM:181270)
- TBL2: Williams syndrome (ORPHA:904, very frequent)
- WNT4: Müllerian aplasia and hyperandrogenism (ORPHA:247768, occasional)
- KDM6A: Kabuki syndrome (ORPHA:2322, very frequent); Kabuki syndrome 2 (OMIM:300867, 2/4); Kabuki syndrome 1 (OMIM:147920, 3/3)
- TGFBR1: Loeys-Dietz syndrome 1 (OMIM:609192, 2/3)
- POLA1: X-linked intellectual disability, van Esch type (OMIM:301030, 1/9)
- GJA8: chromosome 1q21.1 deletion syndrome (OMIM:612474, 1/21)
- STX1A: Williams syndrome (ORPHA:904, very frequent)
- EDNRA (endothelin receptor type A): mandibulofacial dysostosis with alopecia (OMIM:616367)
- SCARF2: Van den Ende-Gupta syndrome (ORPHA:2460, frequent); van den Ende-Gupta syndrome (OMIM:600920)
- NDP (norrin cystine knot growth factor NDP): Norrie disease (ORPHA:649, occasional)
- CRPPA: Walker-Warburg syndrome (ORPHA:899, occasional)
- PUS7: intellectual developmental disorder with abnormal behavior, microcephaly, and short stature (OMIM:618342, 1/3)
- CTCF: CTCF-related neurodevelopmental disorder (OMIM:615502, 2/46)
- BLM: Bloom syndrome (OMIM:210900)
- ATP6V1A: autosomal recessive cutis laxa type 2D (OMIM:617403)
- FN1: Spondylometaphyseal dysplasia, 'corner fracture' type (ORPHA:93315, occasional)
- KCNK9: Birk-Barel syndrome (ORPHA:166108, frequent)
- GABRA3: epilepsy, X-linked 2, with or without impaired intellectual development and dysmorphic features (OMIM:301091, 1/15)
- LIMK1: Williams syndrome (ORPHA:904, very frequent)
- RAD21 (RAD21 cohesin complex component): Trichorhinophalangeal syndrome type 2 (ORPHA:502, very frequent)
- DPP6: Autosomal dominant primary microcephaly (ORPHA:2514, occasional)
- NF1: Neurofibromatosis type 1 due to NF1 mutation or intragenic deletion (ORPHA:363700, occasional)
- LRP4 (LDL receptor related protein 4): Cenani-Lenz syndrome (ORPHA:3258, occasional)
- GJB4: Erythrokeratodermia variabilis (ORPHA:317, occasional)
- TUBGCP2: pachygyria, microcephaly, developmental delay, and dysmorphic facies, with or without seizures (OMIM:618737, 5/5)
- OBSL1: 3M syndrome (ORPHA:2616, frequent); 3M syndrome 2 (OMIM:612921, 5/8)
- IFT122: cranioectodermal dysplasia 1 (OMIM:218330, 2/2)
- TPM2: Sheldon-Hall syndrome (ORPHA:1147, frequent)
- RB1: Monosomy 13q14 syndrome (ORPHA:1587, frequent)
- IFT140: Cranioectodermal dysplasia 5 (OMIM:621180, 2/2)
- KMT2D: Kabuki syndrome (ORPHA:2322, very frequent); Kabuki syndrome 1 (OMIM:147920, 3/3)
- KDSR: Erythrokeratodermia variabilis (ORPHA:317, occasional)
- KDM6B: neurodevelopmental disorder with coarse facies and mild distal skeletal abnormalities (OMIM:618505, 10/16)
- TRAIP: Seckel syndrome 9 (OMIM:616777, 3/3)
- POMGNT2: Walker-Warburg syndrome (ORPHA:899, occasional)
- ZNF462: Weiss-Kruszka syndrome (OMIM:618619, 1/24)
- SPIN4: Lui-Jee-Baron syndrome (OMIM:301114, 1/1)
- SON: ZTTK syndrome (OMIM:617140, 1/1); ZTTK syndrome (ORPHA:500150, occasional)
- TUBGCP4: Autosomal recessive chorioretinopathy-microcephaly syndrome (ORPHA:2518, frequent)
- NAV3: neurodevelopmental disorder with poor or absent speech, dysmorphic facies, and behavioral abnormalities (OMIM:621182, 6/16)
- OTUD6B: intellectual developmental disorder with dysmorphic facies, seizures, and distal limb anomalies (OMIM:617452)
- MBD5: intellectual developmental disorder, autosomal dominant 1 (OMIM:156200)
- SH3PXD2B: Frank-Ter Haar syndrome (ORPHA:137834, frequent); Frank-Ter Haar syndrome (OMIM:249420, 8/12)
- TFAP2B: Char syndrome (OMIM:169100)
- SMPD4: neurodevelopmental disorder with microcephaly, arthrogryposis, and structural brain anomalies (OMIM:618622, 2/21)

Genes in whose patients this phenotype was looked for and not seen (1):
- FEM1B (fem-1 homolog B): neurodevelopmental disorder with behavioral, ear, and skeletal abnormalities (OMIM:621263, 0/5)
